Organism: Homo sapiens
Source: ChEA3 tissue library, other lower GI
Content: genes co-expressed with the factor in samples of this tissue

Co-expressed genes (300):
PLK4 DLGAP5 ZNF367 CCNA2 TTK KIF11 CIP2A KIF14 WDHD1 SMC4 NUCKS1 NUF2 CEP55 FBXO5 LIN9 CENPE TOP2A ARHGAP11A DTL SHCBP1 ECT2 DEPDC1 DEK NUDT21 CENPI
RACGAP1 HMMR CDK1 PSIP1 ANP32E BUB1B RFC3 ZNF732 C18orf54 DSCC1 CKAP2L KIF20B TMEFF1 RP11-420K14.3 ADAMTS20 MSANTD3-TMEFF1 FIGNL1 EZH2 NCAPG2 CENPH MTPN RAD51AP1 DDIAS RBBP4 KNL1
ASPM MELK NEMP1 FANCB NCAPG SNX6P1 RUMY4 SMC2 HLTF PPP4R4 NAP1L1 PHF6 ZFP69B MSH2 TMPO BRIP1 ZNF849P DPY19L1 USP1 CCNE2 TCERG1 NDC1 UBE2FP3 ZWILCH SPIN4
RCN2 AC073415.2 NHS KIF15 SKA3 CCDC14 HMGN1 ZNF730 ANLN ZNF887P KIF23 ZNF354C VN1R108P FANCL FBXL21P SET NAP1L3 MIS18BP1 MYBL1 KIF18A IMPACT MYEF2 DNA2 RMI1 SRSF1
XPO1 CENPA EPM2AIP1 ZNF300 RP11-611L7.2 SLC25A40 ELOVL4 RP11-478C6.6 DCPH1 GASK1B C4orf46 CRISPLD1 EXO1 RP11-210N13.1 HECTD2 ZNF146 BORA NEDD1 HAT1 RTKN2 MTX3 HDAC2 LANCL1 PABPC4L ASF1A
SNAP91 MARCKS ERCC6L HSPA4 IFT80 DSG4 SRSF10 GAS2L3 TMEM170B RUMY3 RANP4 DNAJC10 MCIDAS PPAT SMARCAD1 ZFP1 PARPBP CMTR2 MZT1 ZNF726 GTF2A1 SMARCA5 TCAF1 G2E3 RUMY2
MTFR2 SUV39H2 SYCP2 STT3B QKI ST6GAL2 SLC39A10 BCLAF1 AP1S2 NXT2 CENPK CEP78 CPSF6 MMP16 ABCE1 SCML2 ARL15 NFYB E2F8 RDX SUZ12 CBLN4 GPM6B RP11-746P2.3 GMPS
DESI2 FUBP1 SLC25A36 PLPPR5 GXYLT1 HNRNPH1 ZNF117 VN1R81P FAM111B DCLRE1A NDUFAF4P3 NDC80 RP11-478C6.5 RP11-142C4.4 RP11-564D11.3 HAUS6 PRKD3 AMOT TMEM263 GGH POLE2 CNTNAP3P1 SRP9 CGGBP1 B3GLCT
ZNF711 DPY19L3 PGRMC1 ZNF833P RP11-678L1.1 FAM13B CTD-2561J22.2 GDAP1 EFCAB7 B3GALNT1 AC008914.1 DCBLD2 RP3-408N23.4 BNIP3P15 BMI1 EDAR MANEA ZNF770 CBFB TMEM123 TIA1 PCDH19 LZTFL1 ZNF92 CNOT7
FRS2 HNRNPA2B1 C1GALT1P1 SYNCRIP U2SURP TAS2R10 TOP2B POT1 CDCA2 ZNF260 GEN1 RP11-724O16.1 RBM26 NPM1 C21orf91 TSLIG3B ZBTB33 SFPQ HNRNPK TMED10 LMAN1 TWSG1 AADACL3 NUP54 ECEL1P2
ZNF285BP PRPF40A DIPK2A TFB2M THOC1 MIB1 SLC22A15 PURG PCNA ZNF729 DCAF17 KLHL14 SMARCA1 SLC27A6 AZIN1 VN1R93P RAD21 LSAMP GNPDA2 RP11-3B12.4 RP11-453E17.4 RB1 TRUB1 ZRANB2 COPS2
ZNF572 DCAF16 RP11-390G14.1 ZDHHC17 ZNF184 THNSL1 CCP110 TNPO1 TMPRSS11CP TRAPPC13 FAM76B FXR1 RMI2 SMAD5 RP11-379B18.1 JADE3 ZFP69 LYPD6 AGGF1P3 CASD1 KBTBD7 RRM2B BBS10 PABPC1P7 DCUN1D4

Transcription factor: E2F7 (E2F transcription factor 7)
